# regulation of stress-activated protein kinase signaling cascade

Organism: Mus musculus
Source: miEAA, miRPathDB GO Biological process mature

microRNAs (6):
mmu-miR-466o-5p, mmu-miR-142a-5p, mmu-miR-466b-5p, mmu-miR-33-5p, mmu-miR-466c-5p, mmu-miR-1306-5p
